# PMC10243915-uxad037 Suppl Supplementary Table s1a.pdf-326-ZNF714 ZNF714

Organism: Homo sapiens
Source: Enrichr library Rummagene transcription factors
Set type: gene sets mined from supplementary tables of open-access papers
Resource: https://rummagene.com/

Genes (35):
- SULT1C4 (sulfotransferase family 1C member 4)
- VEZF1 (vascular endothelial zinc finger 1)
- NCS1 (neuronal calcium sensor 1)
- MIA2 (MIA SH3 domain ER export factor 2)
- OR5H2 (olfactory receptor family 5 subfamily H member 2)
- RPL39 (ribosomal protein L39)
- CLNS1A (chloride nucleotide-sensitive channel 1A)
- SULT1C3 (sulfotransferase family 1C member 3)
- RAD51D (RAD51 paralog D)
- LUZP1 (leucine zipper protein 1)
- CTAGE6 (CTAGE family member 6)
- HINT2 (histidine triad nucleotide binding protein 2)
- GCK (glucokinase)
- CTAGE1 (cutaneous T cell lymphoma-associated antigen 1)
- TMEM63A (transmembrane protein 63A)
- IL1RAPL1 (interleukin 1 receptor accessory protein like 1)
- CTAGE9 (CTAGE family member 9)
- DCTN1 (dynactin subunit 1)
- CTAGE4 (CTAGE family member 4)
- OR5H8 (olfactory receptor family 5 subfamily H member 8 (gene/pseudogene))
- DNAH2 (dynein axonemal heavy chain 2)
- OR5H1 (olfactory receptor family 5 subfamily H member 1)
- CTAGE15 (CTAGE family member 15)
- CD109 (CD109 molecule)
- BPIFB2 (BPI fold containing family B member 2)
- GBA1 (glucosylceramidase beta 1)
- CTAGE8 (CTAGE family member 8)
- OR5H15 (olfactory receptor family 5 subfamily H member 15)
- ZNF383 (zinc finger protein 383)
- MYH2 (myosin heavy chain 2)
- SLCO4C1 (solute carrier organic anion transporter family member 4C1)
- CYLC1 (cylicin 1)
- GPR88 (G protein-coupled receptor 88)
- CFAP47 (cilia and flagella associated protein 47)
- MNAT1 (MNAT1 component of CDK activating kinase)

Study: PMC10243915
